# Diltiazem Action Pathway

Organism: Homo sapiens
Source: SMPDB, Enrichment Map gene sets

Genes (47):
- ABCC8 (ATP binding cassette subfamily C member 8)
- ABCC9 (ATP binding cassette subfamily C member 9)
- ADRB1 (adrenoceptor beta 1)
- ALG10B (ALG10 alpha-1,2-glucosyltransferase B)
- ATP1A1 (ATPase Na+/K+ transporting subunit alpha 1)
- ATP1A2 (ATPase Na+/K+ transporting subunit alpha 2)
- ATP1A3 (ATPase Na+/K+ transporting subunit alpha 3)
- ATP1A4 (ATPase Na+/K+ transporting subunit alpha 4)
- ATP1B1 (ATPase Na+/K+ transporting subunit beta 1)
- ATP1B2 (ATPase Na+/K+ transporting subunit beta 2)
- ATP1B3 (ATPase Na+/K+ transporting subunit beta 3)
- ATP1B4 (ATPase Na+/K+ transporting family member beta 4)
- ATP2A2 (ATPase sarcoplasmic/endoplasmic reticulum Ca2+ transporting 2)
- CACNA1C (calcium voltage-gated channel subunit alpha1 C)
- CACNA1G (calcium voltage-gated channel subunit alpha1 G)
- CACNA1H (calcium voltage-gated channel subunit alpha1 H)
- CACNA2D2 (calcium voltage-gated channel auxiliary subunit alpha2delta 2)
- CACNB1 (calcium voltage-gated channel auxiliary subunit beta 1)
- CHRM2 (cholinergic receptor muscarinic 2)
- DLG1 (discs large MAGUK scaffold protein 1)
- FXYD2 (FXYD domain containing ion transport regulator 2)
- HCN4 (hyperpolarization activated cyclic nucleotide gated potassium channel 4)
- KCNA5 (potassium voltage-gated channel subfamily A member 5)
- KCND3 (potassium voltage-gated channel subfamily D member 3)
- KCNE1 (potassium voltage-gated channel subfamily E regulatory subunit 1)
- KCNE2 (potassium voltage-gated channel subfamily E regulatory subunit 2)
- KCNH2 (potassium voltage-gated channel subfamily H member 2)
- KCNIP2 (potassium voltage-gated channel interacting protein 2)
- KCNJ11 (potassium inwardly rectifying channel subfamily J member 11)
- KCNJ2 (potassium inwardly rectifying channel subfamily J member 2)
- KCNJ3 (potassium inwardly rectifying channel subfamily J member 3)
- KCNJ4 (potassium inwardly rectifying channel subfamily J member 4)
- KCNJ5 (potassium inwardly rectifying channel subfamily J member 5)
- KCNJ8 (potassium inwardly rectifying channel subfamily J member 8)
- KCNK1 (potassium two pore domain channel subfamily K member 1)
- KCNQ1 (potassium voltage-gated channel subfamily Q member 1)
- PLN (phospholamban)
- PRKACA (protein kinase cAMP-activated catalytic subunit alpha)
- PRKAR1A (protein kinase cAMP-dependent type I regulatory subunit alpha)
- RYR2 (ryanodine receptor 2)
- SCN5A (sodium voltage-gated channel alpha subunit 5)
- SLC8A1 (solute carrier family 8 member A1)
- SNTA1 (syntrophin alpha 1)
- SNTB1 (syntrophin beta 1)
- SNTB2 (syntrophin beta 2)
- TPM1 (tropomyosin 1)
- TPM2 (tropomyosin 2)

Identifier: SMP0000359
